# Kinome_2812

Organism: Homo sapiens
Source: DSigDB
Evidence: kinase inhibitor profiling, Roche panel

Targets (10):
- ABL1 (ABL proto-oncogene 1, non-receptor tyrosine kinase): Ki 1.99526 nM
- CSF1R (colony stimulating factor 1 receptor): Ki 3.98107 nM
- FGFR1 (fibroblast growth factor receptor 1): Ki 1.58489 nM
- FGFR3 (fibroblast growth factor receptor 3): Ki 2.51189 nM
- FLT1 (fms related receptor tyrosine kinase 1): Ki 0.630957 nM
- FLT4 (fms related receptor tyrosine kinase 4): Ki 12.5893 nM
- KDR (kinase insert domain receptor): Ki 6.30957 nM
- MAP4K4 (mitogen-activated protein kinase kinase kinase kinase 4): Ki 3.16228 nM
- MAP4K5 (mitogen-activated protein kinase kinase kinase kinase 5): Ki 12.5893 nM
- NEK2 (NIMA related kinase 2): Ki 12.5893 nM
